Organism: Homo sapiens
Source: Harmonizome dataset DisGeNET Gene-Disease Associations
Set type: disease
Association: gene-disease associations curated from genetic association studies
Measurement: genetic association by data aggregation from genome-wide association and other genetic association studies

Genes (146):
ACE, ACE2, ACTA2, ACTB, ACVRL1, ADAMTS13, ADIPOQ, ADORA2A, ADORA2B, AGT, ALOX5, ANO1, AR, ATL3, BCL2, BDNF, BMP2, BMPR1B, BMPR2, BRD2, CA9, CAV1, CCL2, CFH, CHDH,
CLIC4, CREB1, CTBP1, CTNNB1, DAAM1, DCN, DVL2, DYM, DYNLT1, EDN1, EDNRB, EIF2AK4, ELANE, ENG, ENO1, ENTPD1, EPAS1, F10, F2R, F2RL1, FGF2, FGFR2, FGL2, FHL1, FLT1,
FN1, FOSL2, FOXM1, GDF15, GDF2, HAS2, HBG2, HDAC3, HIF1A, HLA-DQB1, HLA-DRB1, HMGB1, HMGN1, HOXA5, HTR2A, HTR2B, HYAL2, ICAM1, IGF1R, IL21, IL22, IL33, IL6, KCNA5, KCNK3,
KCNMB1, KNG1, LGALS3, LIMK1, LOX, LRP1, MAPK3, MSH2, NOS3, NOX4, NPS, NR1H4, NR1I2, NTRK1, PAH, PDE3B, PDE5A, PDGFA, PLG, POU5F1, PPARG, PPARGC1A, PTGIR, PVR, RBM45,
REN, RNPEP, RPSA, SERPINA1, SERPINE1, SETD2, SFXN1, SLC52A1, SLC6A4, SLC8A1, SLPI, SMAD1, SMAD4, SMAD9, SNAI1, SNAI2, SOD1, SOD3, SP1, SPP1, STAT5A, STAT5B, TBX4, TCIRG1, TGFB1,
TGFBR2, TGFBR3, TIMP1, TIMP4, TK1, TNF, TNFSF4, TOPBP1, TP53, TRPC1, TRPC3, TRPC6, TRPM7, TRPV1, TRPV4, TWIST1, VDAC1, VEGFA, VIP, VTN, YWHAB

Gene set: Idiopathic Pulmonary Hypertension
Link: https://www.disgenet.org/browser/0/1/0/C0152171
